GO term: regulation of smooth muscle cell apoptotic process
Species: Homo sapiens
Database: Gene Ontology annotations
Description: Any process that modulates the frequency, rate, or extent of smooth muscle cell apoptotic process.
Identifier: GO:0034391
Synonyms: regulation of SMC apoptosis
Parent terms: is a regulation of muscle cell apoptotic process
Regulates: regulates smooth muscle cell apoptotic process
Child terms with annotated genes: negative regulation of smooth muscle cell apoptotic process (18); positive regulation of smooth muscle cell apoptotic process (17); regulation of vascular associated smooth muscle cell apoptotic process (16)
Aspect: biological process
Evidence codes: IEA electronic annotation; ISS sequence or structural similarity

Genes annotated directly (2):
- SIRT1 (sirtuin 1): involved in, ISS; IEA
- PDE1A (phosphodiesterase 1A): involved in, IEA

Further genes annotated to more specific terms (34):
MFN2 MIR1-1 MAP2K5 MIR21 IGF1 CDKN2A PDCD4 SOD2 FOXO1 IL12B MIR17 MIR210 DIPK2A E2F3 MIR138-1 STUB1 PPARG MIR92A1 IFNG GRIA4 MIR24-1 MIR28 DNMT1 EDN1 LRP6
BAG1 ESR1 LYPD3 IL12A SLC7A5 MIR140 MAPK7 APOH ADCY10
